CGGBP1 (CGG triplet repeat binding protein 1)
Homo sapiens, ChEA3 tissue library, liver

Content: genes co-expressed with the factor in samples of this tissue

Co-expressed genes (300):
STXBP3, BNIP2, SHOC2, MBNL1, PCMTD1, LEPROT, PCNP, STAU2, TTC33, MIER1, CEP44, TM6SF1, GPR55, RNF11, PDGFC, PELI2, YPEL5, PCGF5, ZFAND1, CRBN, UBE2W, ITM2A, ARL15, PRIMPOL, SH3BGRL,
TBPL1, SLC18A2, PRKAR2B, PRR29, CD226, RNF212B, DCLRE1A, VAMP7, MORC1, P2RY10, RABGAP1L, AP1S2, PIP4K2A, ELF1, MFSD1, MAPRE2, KCTD20, DNM3, MAX, ARB2A, CEP162, C6orf62, SEPTIN7, TPT1P4, CNST,
GUCY1B1, SKAP2, GRAP2, ARL6IP5, CDC42SE2, ZMYM5, DNAH12, PSTPIP2, FGFR1OP2, RGS6, PLEKHA8P1, NEXN, RP11-632K20.7, CCT6A2P, CAVIN2, MOB1A, AKAP19, DYTN, SH3BGRL2, HACD4, TRAPPC2, RAB33A, ZNF271P, TLR5, WIPF1,
LIMS1, LCA5, TBC1D23, INKA1, RP11-1180F24.1, KIF2A, POC1B, MTURN, ZNF365, AL356053.1, RRM2P3, CCDC175, PPBPP2, DDX11L1, AP000705.8, FAM81B, RP11-142C4.4, CXCR2P1, SCLT1, LANCL3, TRAPPC3L, MTPN, AC007906.1, MED12L, WHAMMP2,
PXK, ZNF185, TBC1D15, CMAHP, ENKUR, GLYATL1P2, GSTA6P, CCT6A3P, HMGB1, MLH3, EFHC2, CCDC7, PLAAT1, NT5C3A, KCNA3, RP11-420K14.3, P2RY12, ZBTB14, GP1BA, E2F6P4, PCP2, SCFD2, VPS8, RNF38, AC093616.4,
RGS10, C18orf54, SNAP23, BEND2, RP11-142C4.5, DAPP1, MAP3K7CL, SLFN14, RARRES2P4, RIOK3, LOXHD1, ING3, GNG11, CD40LG, ARHGAP18, SENP7, METTL21EP, SRSF8, LGALS12, ARMC3, NDUFAF4P3, NIPSNAP3B, PTP4A2P2, ALOX12, TNNC2,
SNN, GLYATL1P1, STON2, RP3-370M22.8, PTGS1, ACRBP, PDE6H, CLK3P2, TLK1, RP11-578F21.9, STX7, PPM1A, PF4, DCK, NCOA4, MEIS1, NRGN, NT5C3AP1, BANK1, LY6G5C, RYBP, ATL1, TNFSF4, CTD-3214H19.16, MMD,
ASS1P1, PTCRA, PIP4P2, RAB37, H2AC6, PXT1, TMEM40, LUC7L2, ACER3, APLF, CD28, GP6, SCYL2, RSU1, RP11-550F7.1, CMTM5, GP9, FRMD3, SAXO6, CCL5, CETN4P, GSTM5, IRAG2, ANKRD55, TRPC2,
ESAM, SEC14L5, SPX, VAMP4, PRKCQ, CYP2F2P, LY6G6F, CCDC82, VEPH1, CPNE4, SRSF6, SLC8A3, FYB1, RAB27B, FO538757.2, BLZF1, AC006116.22, SSX2IP, QTMAN, F13A1, MPIG6B, BARD1, SLA2, ACCSL, TUBB1,
SELP, RP11-420K14.2, STMP1, GFI1B, ELOVL7, VN1R110P, TP53TG3D, ZNF542P, ZNF438, ZNF24, TREML1, ITGB3, TRBV5-4, RNF138, CABP5, SMIM5, ARHGEF9, HECA, MSANTD3-TMEFF1, SVIP, MPL, DIMT1, MBTD1, HSPB3, RP11-628J14.1,
PGBD4P1, RPL23AP37, UIMC1, LSMEM1, RUFY1, GNG8, TRBV28, HDAC9, RGS18, TSC22D1, CAPZA2, PVALB, DNAAF11, SCGB1C2, NAPG, ZNF385D, USP33, TMEM71, POLR2M, WHAMMP3, DDX11L2, WFDC3, VCL, B3GAT2, EVI2A,
WDR44, SMPD4P1, OR2B2, RD3L, GPR18, MINDY3, P2RX1, DDX11L9, M1AP, CSNK1G3, RPA1, LMOD3, AFAP1L2, GABPA, BNIP3L, OR2B6, HBP1, ACER2, DDX11L16, GRM6, MYZAP, CATSPER1, LGALSL, H1-6, CEP20
